Compounds and their targets, Probes & Drugs
Organism: Homo sapiens

PD199100: USP7 (biochemical pActivity 7.05)
PD199106: USP7 (biochemical pActivity 7.14)
USP7-IN-9: USP7 (biochemical pActivity 7.16; cellular pActivity 7.39)
YCH2823: USP7 (biochemical pActivity 7.3)
PD199104: USP7 (biochemical pActivity 7.37)
U7D-1: USP7 (biochemical pActivity 7.48; cellular pActivity 7.48)
PD199110: USP7 (biochemical pActivity 7.57)
PD199114: USP7 (biochemical pActivity 7.58)
PD199145: USP7 (biochemical pActivity 7.5; cellular pActivity 5.92)
PD199112: USP7 (biochemical pActivity 7.6)
USP7-IN-3: USP7 (biochemical pActivity 7.66)
USP7-IN-4: USP7 (biochemical pActivity 7.71)
USP7-IN-10 (hydrochloride): USP7 (biochemical pActivity 7.87)
PD199118: USP7 (biochemical pActivity 7.89)
PD199108: USP7 (biochemical pActivity 8.05)
PD199146: USP7 (biochemical pActivity 8.18; cellular pActivity 6.55)
PD199130: USP7 (biochemical pActivity 8.1; cellular pActivity 6.4)
PD199128: USP7 (biochemical pActivity 8.34; cellular pActivity 6.75)
PD199142: USP7 (biochemical pActivity 8.62; cellular pActivity 6.6)
PD199134: USP7 (biochemical pActivity 8.68; cellular pActivity 6.82)
PD199131: USP7 (biochemical pActivity 8.82; cellular pActivity 6.5)
PD199152: USP7 (biochemical pActivity 8.82; cellular pActivity 6.68)
PD199144: USP7 (biochemical pActivity 8.89; cellular pActivity 6.89)
PD199126: USP7 (biochemical pActivity 8.92; cellular pActivity 6.25)
PD199122: USP7 (biochemical pActivity 8.96)
PD199136: USP7 (biochemical pActivity 8.96; cellular pActivity 6.77)
PD199143: USP7 (biochemical pActivity 9.11; cellular pActivity 7.48)
PD199154: USP7 (biochemical pActivity 9.41; cellular pActivity 7.22)
PD199120: USP7 (biochemical pActivity 9.42)
XL177A: USP7 (biochemical pActivity 9.47)
PD199140: USP7 (biochemical pActivity 9.59; cellular pActivity 7.38)
PD199116: USP7 (biochemical pActivity 9.74)
PU7-1: USP7 (cellular pActivity 8.37)
CST967: USP7 (degrader; biochemical pActivity 5.8; cellular pActivity 7.77)
FT671: USP7 (inhibitor; biochemical pActivity 7.24; cellular pActivity 7.28)
FT827: USP7 (inhibitor; covalent)
ML364: USP8 (biochemical pActivity 6.02; cellular pActivity 5.33); USP2 (inhibitor; biochemical pActivity 5.62; cellular pActivity 5.44)
DUBs-IN-1: USP8 (biochemical pActivity 6.07)
DUB-IN-3: USP8 (biochemical pActivity 6.25; cellular pActivity 6.25)
DUB-IN-2: USP8 (biochemical pActivity 6.55; cellular pActivity 6.55)
